BL4419 (FAM91A1)
Homo sapiens, Harmonizome dataset NURSA Protein Complexes

Set type: protein complex
Association: protein-protein complex associations by identification of protein in complex recovered using IP-MS
Measurement: protein complex by immuno-precipitation followed by mass spectrometry

Genes (215):
GTF3C2, DYNC1H1, SKP1, YBX1, SRRM1, EXOSC6, HEXIM1, HNRNPA1, NAT10, C17orf75, SERPINB13, HSP90B1, PCBP4, H1-1, RPL27, MAGED2, EPRS1, YWHAZ, MAGI2, FOXK1, ZMYM3, MYL6, PRDX1, PCBP2, TRIP13,
RPL8, RBMXL1, EXOSC10, PRKDC, SUB1, GAPDH, EEF1B2P3, TUBA1B, EEF1A2, RPS20, RPL23A, EEF1A1, RAN, SRP14, HRNR, HP1BP3, MKI67, PUF60, RARS1, RFC3, RPL27A, HSPA1L, TUBB, MATR3, PFKP,
PRPF19, HSPA9, DSP, H1-3, PKM, RUVBL2, PHGDH, DDX46, RBM25, NUMA1, RPS8, RPL19, NDRG1, H2BC10, DKC1, EIF4A3, P4HB, WASHC1, RPS27A, JUP, TOP2B, NOP10, HSPA6, LARS1, S100A9,
NHP2, RPS3, TUBA3E, CAPZB, OSBPL3, PRPF40A, HSP90AA1, RPL4, CRBN, RFC1, COLGALT1, DEK, HSP90AB1, RPL31, KARS1, ALDOA, RPS13, FYCO1, FEN1, NOP56, PCBP1, GTF2I, CLTC, SNRPD1, DCD,
HNRNPK, RPL7, RPL37A, QNG1, HNRNPU, HSPA8, VIM, SH2D4B, U2AF1, PSMB3, HMGA1, ACOXL, HSPB1, RCOR1, YWHAG, NPM1, ELOC, TOP2A, TPR, PFKL, DLAT, RPL10A, TARDBP, HNRNPH2, RPL23,
PGK1, RPLP1, PCMT1, MDC1, RPL30, RPS2, RPS15A, TOP1, DDX21, H2AC8, PPIA, RPLP0, SMARCC2, FBL, FOXK2, PRR12, ATF7IP, CCT5, UIMC1, CSTA, KANK3, TEX10, PRPF4, RPL36, EEF1E1,
MYO6, KDM1A, NUCLEOLIN, TKT, RPL6, RPL7A, HNRNPM, AHNAK, DDX5, ELOB, CTC1, SNRPN, DDHD1, NACC1, RPL17P39, CDK5RAP2, HECTD4, HDAC1, RPLP2, ACTB, FHL2, RPL11, LACRT, ALYREF, ACTL6A,
RPS7, TUBAL3, DARS1, PRDX2, PPIE, KIF23, ANXA1, SMARCE1, SLC12A2, LCN1, RPL18P4, RUVBL1, WASHC2C, TUBB6, H4C16, DDX50, SQSTM1, RPS3A, CAPZA1, DDX17, LDHA, SPTBN1, RPL18, PCNA, RPL3,
HSPA1B, HSPA5, ACTC1, DMBT1, FAM91A1, WASHC5, TUBB4B, RPS19, EEF1G, PARP1, WASHC3, CCT7, HNRNPR, SPTAN1, DDB1
